Organism: Mus musculus
Source: miEAA, miRTarBase mature

microRNAs (13):
mmu-miR-1b-5p, mmu-miR-297b-3p, mmu-miR-466a-3p, mmu-miR-466b-3p, mmu-miR-466c-3p, mmu-miR-466d-3p, mmu-miR-466e-3p, mmu-miR-466m-3p, mmu-miR-466o-3p, mmu-miR-466p-3p, mmu-miR-467g, mmu-miR-541-5p, mmu-miR-568

microRNA set: Rbbp9
